Gene list: Primary ciliary dyskinesia-retinitis pigmentosa syndrome ORPHA:247522
Species: Homo sapiens
Database: Enrichr library Orphanet Augmented 2021
Set type: genes associated with a disease
Resource: http://www.orphadata.org/

Genes (101):
UBR2 CHD1 CCDC82 CEP63 USP15 PHIP RC3H1 SMC5 WASHC4 MORC3 PTPN2 PGGT1B MIER1 TRDMT1 FAM76B PCF11 DCLRE1C BBIP1 KDM5A RASA2 SMCHD1 MCM9 TOPORS PNISR OFD1
CWC25 PPWD1 CEP135 ANKRD12 ARID4B ATXN7 KMT2E NIPBL CWF19L2 ANAPC4 ULK4 SCLT1 R3HCC1L CEP162 BCLAF3 ZFC3H1 AK9 RSRC2 SETX BAZ1A TMF1 ARID4A FLACC1 NAA16 ZMYM6
CIRSR CCDC66 RBM25 AGTPBP1 CRLF3 C9orf72 PRPF38B CCDC146 SWT1 PIBF1 CSPP1 CDC14A RESF1 RICTOR CNTRL JMJD1C TUT7 RPGR UPF2 NEMF CWC22 CCNT2 ITSN2 MAK PHF20L1
PPIL4 CCDC191 PAPOLG PHF3 ARMC2 KIF27 ZNF267 ROCK1 HSPBAP1 ZNF487 CEP83 RBM39 CDC40 BOD1L1 ZNF430 YTHDC1 GCC2 ZRSR2 SCAF11 USP16 CENPC RLF SLTM PIAS1 RNPC3
EPC1
